Transcription factor: Thra (thyroid hormone receptor alpha)
Organism: Mus musculus
Source: TFLink, small- and large-scale evidence (part 2 of 2)

Targets, continued:
Mms19, Mn1, Mnd1, Mnmip1, Moap1, Mob1b, Mob3a, Mob3c, Mocs2, Morc3, Morf4l1, Mosmo, Mospd3, Mov10, Mpi, Mpnd, Mpp7, Mprip, Mpst, Mpv17l, Mpv17l2, Mpzl1, Mri1, Mro, Mroh1,
Mroh6, Mrpl1, Mrpl13, Mrpl17, Mrpl21, Mrpl22, Mrpl33, Mrpl34, Mrpl4, Mrpl40, Mrpl42, Mrpl44, Mrpl46, Mrpl48, Mrpl53, Mrpl55, Mrps11, Mrps14, Mrps18a, Mrps18b, Mrps23, Mrps24, Mrps27, Mrps30, Mrps33,
Mrps7, Mrrf, Mrs2, Mrtfa, Msh2, Msh3, Msi2, Msl2, Msrb1, Msrb2, Mt1, Mta3, Mtap, Mtarc2, Mtbp, Mtch2, Mtcl1, Mtcp1, Mtdh, Mterf3, Mterf4, Mtfmt, Mtfr2, Mthfd1l, Mthfr,
Mthfsd, Mtif3, Mtm1, Mtmr10, Mtmr11, Mtmr14, Mtmr4, Mtnd1, Mtpn, Mtss2, Mttp, Mtus1, Mtx1, Muc2, Mul1, Mus81, Mutyh, Mxi1, Myadml2, Mybpc1, Mybph, Mybphl, Mycbp, Mycl, Myh10,
Myh14, Myh6, Myh7, Myh7b, Myh9, Myl12a, Myl2, Myl3, Myl4, Myl6b, Mylk, Mylk3, Mynn, Myo10, Myo15b, Myo18a, Myo18b, Myo19, Myo1c, Myo5b, Myo6, Myocd, Myom3, Myoz2, Mypop,
Myzap, Mzt2, N4bp2l1, N4bp2l2, N4bp3, Naa15, Naa25, Naa30, Naa50, Naa60, Naa80, Naca, Nadk2, Naglu, Nampt, Nans, Nat10, Nav1, Nbeal1, Nbeal2, Ncaph2, Nceh1, Nckap5, Nckap5l, Ncln,
Ncoa1, Ncoa4, Ncor2, Ndc1, Ndc80, Nde1, Ndfip2, Ndor1, Ndrg1, Ndrg4, Ndufa1, Ndufa12, Ndufa13, Ndufa7, Ndufaf3, Ndufaf7, Ndufb10, Ndufb2, Ndufb6, Ndufc1, Ndufs1, Ndufs2, Ndufs6, Ndufs7, Nectin2,
Nectin4, Nedd1, Nedd4, Nedd4l, Nedd8, Nek3, Nek4, Nek8, Nek9, Nemf, Nemp2, Neu2, Neurl4, Nexn, Nf1, Nf2, Nfasc, Nfatc2, Nfe2l1, Nfe2l2, Nfkb1, Nfkb2, Nfkbia, Nfkbiz, Nfrkb,
Nfu1, Nfx1, Nfyc, Ngdn, Niban1, Niban2, Nicol1, Nid2, Nifk, Nin, Ninj1, Ninj2, Ninl, Nip7, Nipal3, Nipbl, Nipsnap1, Nit2, Nkain1, Nkd2, Nkiras1, Nkpd1, Nktr, Nkx6-1, Nle1,
Nlrx1, Nme1, Nme3, Nme6, Nme9, Nmrk1, Nmt2, Nnt, Nob1, Nod2, Nog, Nol4, Nol8, Nop14, Nop2, Nop53, Nop56, Nosip, Notum, Noxa1, Npas2, Npat, Npbwr1, Npc1, Npc2,
Npcd, Npdc1, Nphp3, Npl, Nppb, Nqo2, Nr1d2, Nr1h2, Nr1h3, Nr1h4, Nr2c2, Nr2e1, Nr2f6, Nr3c2, Nr4a2, Nr4a3, Nradd, Nrarp, Nrdc, Nrep, Nrip1, Nrp2, Nsd3, Nsmce2, Nsun2,
Nsun3, Nt5c2, Nt5dc1, Nt5e, Ntmt1, Nuak2, Nubp2, Nudcd2, Nudt1, Nudt16, Nudt18, Nudt19, Nudt2, Nudt3, Nudt4, Nudt5, Nudt6, Nudt7, Nudt9, Nufip2, Numa1, Nup107, Nup153, Nup42, Nup58,
Nup85, Nvl, Nwd1, Nxnl1, Nxph1, Nxph4, Nynrin, Oard1, Oas2, Oasl1, Oasl2, Oaz1, Obsl1, Ocln, Odad1, Odad4, Odf2, Ofd1, Oga, Ogdh, Ogdhl, Ogfod1, Ogfod2, Ogfr, Ogt,
Ola1, Olfml2a, Olfml2b, Opa3, Opn1sw, Or10k2, Orai1, Orc1, Orc2, Orc3, Orm2, Ormdl3, Osbpl10, Osbpl1a, Osbpl2, Osbpl5, Osbpl7, Osbpl9, Ostf1, Otud7b, Otulin, Otx1, Ovca2, Ovol1, Ovol2,
Oxa1l, Oxct1, Oxnad1, Oxr1, P2rx2, P2rx4, P2rx7, P3h1, P4ha2, P4htm, Pa2g4, Pabpc1, Pabpc4, Pabpc4l, Pabpc6, Pacsin2, Pacsin3, Padi2, Padi4, Padi6, Pafah1b1, Pafah2, Pagr1a, Pagr1b, Paics,
Paip2, Pak1, Pak6, Palld, Palm3, Pals2, Pam, Pam16, Pank1, Pank2, Panx1, Paqr3, Paqr6, Pard3, Park7, Parl, Parm1, Parp3, Parp6, Patz1, Pawr, Pax5, Pcbp1, Pcbp2, Pcdh1,
Pcdh12, Pcdh15, Pcdh9, Pcdhac2, Pcdhga11, Pcdhga9, Pcdhgc4, Pcf11, Pcgf3, Pcid2, Pcif1, Pcmt1, Pcmtd1, Pcnx2, Pcnx4, Pcolce, Pcp4l1, Pcsk4, Pcsk6, Pcsk7, Pcyox1, Pcyt1a, Pdcd10, Pdcd11, Pdcd7,
Pdcl, Pdcl3, Pde11a, Pde12, Pde1b, Pde2a, Pde4b, Pde4c, Pde4d, Pde4dip, Pde5a, Pde6d, Pde7a, Pde7b, Pde8a, Pde9a, Pdf, Pdgfa, Pdgfc, Pdgfra, Pdha1, Pdhb, Pdk4, Pdlim2, Pdp1,
Pdp2, Pdpk1, Pds5b, Pdxdc1, Pdxk, Pdzd2, Pdzk1ip1, Pea15a, Pear1, Peds1, Peli2, Pelo, Pemt, Pepd, Perm1, Perp, Pex10, Pex14, Pex16, Pex5, Pfas, Pfdn5, Pfdn6, Pfkfb3, Pfkfb4,
Pfkl, Pfkm, Pfn1, Pfn4, Pgam1, Pgam2, Pgap3, Pgbd5, Pgk1, Pgm2, Pgm5, Pgr, Pgrmc1, Pgs1, Phactr2, Phactr4, Phb2, Phc3, Pheta1, Pheta2, Phf12, Phf13, Phf14, Phf19, Phf24,
Phf5a, Phf6, Phf8, Phgdh, Phip, Phkg1, Phkg2, Phlda1, Phlda3, Phldb1, Phldb3, Phlpp2, Phospho1, Phospho2, Phxr2, Phyh, Phyhd1, Pi4ka, Pi4kb, Pias3, Picalm, Pick1, Pidd1, Pierce2, Pigf,
Pigh, Pigo, Pigq, Pigx, Pigyl, Pik3ca, Pik3cd, Pik3ip1, Pik3r1, Pik3r2, Pin4, Pip4k2a, Pip5k1b, Pipox, Pisd, Pitpna, Pitpnc1, Pitpnm2, Pjvk, Pkd1l2, Pkdcc, Pkdrej, Pkig, Pkm, Pkn3,
Pkp1, Pkp2, Pkp3, Pkp4, Pla2g12a, Pla2g15, Pla2g2c, Pla2g3, Pla2g4f, Pla2g5, Pla2r1, Plaat1, Plag1, Plagl2, Plau, Plcb3, Plcb4, Plcl1, Pld1, Plec, Plekha2, Plekha7, Plekhb1, Plekhd1, Plekhf2,
Plekhg1, Plekhg5, Plekhh1, Plekhh2, Plekhh3, Plekhm1, Plekhm2, Plin2, Plin4, Plin5, Plk1, Plk2, Plk3, Pln, Plod1, Plod3, Plpp1, Plpp6, Pls3, Pltp, Plxdc2, Plxna1, Plxna4, Plxnb2, Plxnd1,
Pm20d2, Pml, Pmm1, Pmm2, Pmp22, Pmpca, Pmpcb, Pms2, Pnpla2, Pnpla8, Pnrc1, Pnrc2, Poc1a, Poc1b, Podn, Podnl1, Podxl2, Pof1b, Pogz, Pola1, Pola2, Pold1, Poldip2, Poldip3, Polm,
Polq, Polr1b, Polr1d, Polr2d, Polr3b, Polr3c, Polr3f, Polr3g, Pomgnt1, Pomp, Pop5, Pop7, Popdc1, Popdc2, Por, Pot1a, Pou2af3, Pou4f2, Ppa1, Ppara, Ppard, Ppargc1a, Ppargc1b, Ppat, Ppdpf,
Ppfia1, Ppfia4, Ppfibp2, Ppia, Ppib, Ppif, Ppil1, Ppil6, Ppip5k2, Ppl, Ppm1a, Ppm1d, Ppm1h, Ppm1l, Ppm1m, Ppp1cb, Ppp1r10, Ppp1r11, Ppp1r12a, Ppp1r12b, Ppp1r12c, Ppp1r13b, Ppp1r13l, Ppp1r14b, Ppp1r15b,
Ppp1r16b, Ppp1r2, Ppp1r3c, Ppp1r3d, Ppp1r42, Ppp1r9b, Ppp2ca, Ppp2r3a, Ppp2r5a, Ppp3ca, Ppp4r1, Ppp4r3b, Ppp5c, Ppp6r3, Pprc1, Ppt2, Pptc7, Prdm10, Prdm11, Prdm15, Prdm16, Prdm4, Prdm5, Prdx2, Prdx3,
Prdx5, Prdx6, Prex1, Prim1, Primpol, Prkab1, Prkab2, Prkag2, Prkar2a, Prkcd, Prkce, Prkch, Prkg2, Prkra, Prkx, Prlr, Prmt7, Prob1, Prokr2, Prom1, Prom2, Prorp, Proser3, Prpf19, Prpf40a,
Prpf40b, Prpf6, Prps1l3, Prpsap1, Prr15l, Prr18, Prr29, Prr3, Prrc2a, Prrc2b, Prrc2c, Prrg3, Prss27, Prss34, Prss36, Prtn3, Prune1, Prune2, Psd4, Psma7, Psma8, Psmb3, Psmb9, Psmc3, Psmc4,
Psmc5, Psmc6, Psmd1, Psmd12, Psmd4, Psme2, Psme3ip1, Psmg2, Psors1c2, Psph, Ptbp1, Ptbp3, Ptch1, Ptch2, Ptdss1, Pten, Ptger4, Ptges, Ptgis, Ptgr2, Ptgs1, Ptma, Ptp4a1, Ptp4a3, Ptpa,
Ptpn12, Ptpn13, Ptpn14, Ptpn3, Ptpn4, Ptprm, Ptprs, Puf60, Pum1, Pum3, Pus1, Pvr, Pwp2, Pwwp2b, Pwwp3a, Pxn, Pxylp1, Pycard, Pycr2, Pycr3, Pygb, Pym1, Qars1, Qrich1, Qsox1,
Qsox2, Qtgal, Qtrt2, R3hdm1, Rab11a, Rab11fip3, Rab12, Rab15, Rab17, Rab19, Rab21, Rab24, Rab25, Rab29, Rab2b, Rab30, Rab34, Rab3c, Rab3gap2, Rab3il1, Rab40b, Rab44, Rab5c, Rab6a, Rab7,
Rab7b, Rab9, Rabgap1, Rack1, Rad1, Rad51, Rad51ap2, Rad54l2, Rad9a, Radil, Raf1, Rai1, Ralbp1, Ralgapa2, Ramacl, Ranbp1, Rap1gap, Rap1gds1, Rap2a, Rap2c, Raph1, Rapsn, Rara, Rarb, Rarg,
Rarres1, Rars2, Rasa3, Rasal1, Rasef, Rasgrp2, Rasl10a, Rasl11a, Rasl2-9, Rassf1, Rassf10, Rassf8, Rassf9, Rb1, Rb1cc1, Rbak, Rbbp8, Rbbp8nl, Rbck1, Rbfox2, Rbl2, Rbm15, Rbm15b, Rbm18, Rbm20,
Rbm25, Rbm27, Rbm28, Rbm38, Rbm47, Rbms3, Rbp2, Rbpj, Rbpms, Rbpms2, Rc3h1, Rcan1, Rcbtb1, Rcc1, Rcc1l, Rcc2, Rcl1, Rcor3, Rdh13, Rdh5, Recql4, Reep4, Reep5, Relch, Rell1,
Rem1, Repin1, Reps1, Rer1, Rere, Rest, Ret, Retreg1, Rev1, Rev3l, Rfc3, Rfc4, Rfc5, Rffl, Rfk, Rfx6, Rfxap, Rgl1, Rgl2, Rgma, Rgp1, Rgs10, Rgs11, Rgs3, Rgs6,
Rgs7, Rgs7bp, Rhbdd1, Rhbdd3, Rhbdf1, Rhbdf2, Rhbdl1, Rhbdl2, Rhebl1, Rhoc, Rhoq, Rhou, Rhox12, Rhpn2, Rif1, Riiad1, Rilp, Rims4, Rin2, Riox2, Ripor3, Rita1, Rln1, Rmc1, Rmdn3,
Rmi2, Rmnd1, Rmp64, Rnase13, Rnaseh2c, Rnd2, Rnd3, Rnf10, Rnf113a1, Rnf115, Rnf123, Rnf13, Rnf135, Rnf141, Rnf144b, Rnf145, Rnf167, Rnf170, Rnf181, Rnf185, Rnf186, Rnf2, Rnf214, Rnf220, Rnf222,
Rnf225, Rnf31, Rnf38, Rnf39, Rnf4, Rnf6, Rnft1, Rnft2, Rnh1, Rnmt, Ro60, Robo3, Rock2, Rogdi, Rom1, Ror2, Rora, Rp1, Rpa1, Rpap2, Rpe, Rpe65, Rpgrip1, Rph3al, Rpia,
Rpl10a, Rpl12, Rpl13a, Rpl15, Rpl18, Rpl18a, Rpl22, Rpl23a, Rpl24, Rpl29, Rpl30, Rpl34, Rpl35, Rpl36a, Rpl37, Rpl38, Rpl3l, Rpl7a, Rpl9, Rpn2, Rpp14, Rprd1a, Rprm, Rps20, Rps23rg1,
Rps25, Rps27a, Rps4x, Rps6ka1, Rps6ka4, Rps6ka5, Rps6kb1, Rps6kb2, Rps6kc1, Rps8, Rps9, Rptor, Rragc, Rragd, Rras, Rreb1, Rrm2, Rrm2b, Rrn3, Rrp12, Rrp15, Rrp8, Rrp9, Rsad1, Rsad2,
Rsbn1, Rsbn1l, Rsl24d1, Rsph1, Rsph10b, Rspry1, Rsrc2, Rsrp1, Rtkn, Rtn3, Rtn4ip1, Rtn4rl1, Rubcn, Rufy1, Rundc3b, Rusc2, Rxrb, Rxrg, S100g, Sack1a, Sack1h, Sall4, Samd1, Samd4, Samhd1,
Sapcd2, Sash1, Sat1, Saysd1, Sbf1, Sbf2, Sbk3, Sbno1, Sbsn, Sc5d, Scaf8, Scarf2, Sccpdh, Scd4, Schip1, Scin, Sclt1, Scly, Scmh1, Scn5a, Scnm1, Scnn1a, Scoc, Scp2d1, Scrib,
Scrn2, Scrt1, Scube2, Scube3, Sdad1, Sdc4, Sdccag8, Sde2, Sdf4, Sdha, Sdhaf2, Sdhaf4, Sec14l5, Sec16a, Sec24a, Sec24d, Secisbp2, Sectm1b, Selenok, Selenot, Sema3b, Sema3c, Sema3e, Sema3f, Sema4a,
Sema4d, Sema4g, Sema6c, Senp1, Senp2, Senp5, Sephs2, Septin1, Septin2, Septin4, Septin8, Serf2, Sergef, Serhl, Serp1, Serpina9, Serpinb8, Serpinb9, Serpinf1, Serping1, Serpinh1, Serpini1, Sertad2, Sertad4, Setd1a,
Setd2, Setd5, Setd6, Setx, Sez6, Sez6l2, Sf3a1, Sf3a2, Sf3a3, Sfi1, Sfmbt1, Sfmbt2, Sfrp2, Sft2d2, Sfxn4, Sgca, Sgk1, Sgk2, Sgms1, Sgms2, Sgo1, Sgpl1, Sgsh, Sgsm3, Sgta,
Sh2b1, Sh2b3, Sh2d4b, Sh2d6, Sh3bgr, Sh3bgrl3, Sh3bp5, Sh3kbp1, Sh3rf3, Sh3tc1, Sh3tc2, Shank2, Shank3, Sharpin, Shb, Shc1, Shisa6, Shisa7, Shld1, Shld2, Shoc2, Shprh, Shroom2, Shroom3, Siae,
Sidt1, Sik1, Sik3, Sike1, Sim1, Sin3a, Sinhcaf, Sipa1l2, Sipa1l3, Sirt1, Sirt6, Six1, Six4, Ski, Skic8, Skil, Skor1, Slain2, Slc10a6, Slc11a2, Slc12a7, Slc13a4, Slc15a1, Slc16a1, Slc16a10,
Slc16a13, Slc16a3, Slc16a6, Slc16a9, Slc17a7, Slc17a8, Slc19a1, Slc19a3, Slc1a4, Slc20a1, Slc22a4, Slc22a5, Slc23a1, Slc25a10, Slc25a11, Slc25a12, Slc25a13, Slc25a15, Slc25a19, Slc25a20, Slc25a22, Slc25a23, Slc25a25, Slc25a27, Slc25a28,
Slc25a3, Slc25a35, Slc25a39, Slc25a4, Slc25a40, Slc25a42, Slc25a43, Slc25a45, Slc25a5, Slc26a11, Slc26a5, Slc26a6, Slc27a2, Slc27a4, Slc29a1, Slc29a3, Slc2a3, Slc2a4, Slc30a2, Slc32a1, Slc33a2, Slc35a2, Slc35a3, Slc35a4, Slc35a5,
Slc35c1, Slc35e4, Slc35f2, Slc35f6, Slc35g1, Slc35h1, Slc37a3, Slc37a4, Slc38a2, Slc38a3, Slc38a6, Slc38a7, Slc38a8, Slc39a1, Slc39a13, Slc39a14, Slc39a2, Slc39a7, Slc40a1, Slc41a1, Slc43a2, Slc44a1, Slc44a2, Slc45a1, Slc45a3,
Slc45a4, Slc46a1, Slc46a3, Slc47a1, Slc48a1, Slc49a3, Slc49a4, Slc4a1ap, Slc4a2, Slc4a3, Slc4a8, Slc5a6, Slc61a1, Slc66a2, Slc66a3, Slc67a1, Slc6a13, Slc6a17, Slc6a6, Slc7a1, Slc7a6os, Slc7a7, Slc9a5, Slc9a8, Slco2a1,
Slco5a1, Slfn5, Slirp, Slit2, Slk, Slmap, Slx1b, Slx4, Smad2, Smad3, Smad4, Smad6, Smad7, Smagp, Smarca4, Smarca5, Smarcal1, Smarcb1, Smarcc1, Smarcc2, Smarcd2, Smc5, Smc6, Smchd1, Smco1,
Smg1, Smg6, Smg7, Smim1, Smim10l2a, Smim13, Smim14, Smim19, Smim30, Smim7, Smox, Smpd2, Smpd5, Smpdl3b, Smtn, Smtnl2, Smurf2, Snai1, Snai3, Snap47, Snapc3, Snapc4, Snd1, Sned1, Snip1,
Snorc, Snrk, Snrnp200, Snrnp27, Snrnp35, Snrnp40, Snrnp48, Snrpa, Snrpd1, Snta1, Sntb2, Snw1, Snx13, Snx15, Snx17, Snx21, Snx29, Snx5, Snx7, Snx8, Snx9, Socs2, Socs3, Socs5, Sorbs1,
Sorbs2, Sord, Sort1, Sos1, Sos2, Sowahd, Sox12, Sox7, Sp1, Sp3, Spaca6, Spaca9, Spart, Spata1, Spata13, Spata17, Spata2l, Spata31d1b, Spata31e2, Spata33, Spata6l, Spc25, Spcs1, Spcs3, Spdye4b,
Specc1, Specc1l, Speg, Spg11, Spg7, Sphk1, Spice1, Spindoc, Spint1, Spint2, Spint3, Spmap2l, Spock2, Spred2, Sprtn, Spry2, Spsb3, Spsb4, Sptan1, Sptb, Sptbn4, Sqle, Sqor, Sra1, Srcap,
Srd5a3, Srebf1, Srek1ip1, Srfbp1, Srgap1, Srm, Srms, Srp14, Srp9, Srpk1, Srpk2, Srrm2, Srrt, Srsf3, Srsf4, Srsf9, Ss18, Ssb, Ssbp1, Ssmem1, Ssna1, Sspn, Sspo, Sstr2, Ssx2ip,
St3gal2, St3gal3, St3gal4, St3gal6, St6galnac2, St7, Stac2, Stag1, Stam, Stam2, Stambpl1, Stap2, Stard10, Stard3, Stard5, Stard7, Stat5a, Stat5b, Stat6, Stau1, Stc2, Steap3, Steap4, Stil, Stim1,
Stk10, Stk11, Stk25, Stk32c, Stn1, Stom, Ston1, Ston2, Stox2, Stpg1, Stradb, Strn4, Stx17, Stx1a, Stx4a, Stx5a, Stx8, Stxbp5l, Styx, Styxl1, Sucla2, Suds3, Sufu, Sugp2, Sugt1,
Sulf1, Sulf2, Sult1d1, Sumo2, Sumo3, Sun1, Sun2, Supt20, Supt7l, Surf6, Susd1, Susd2, Susd6, Svbp, Svil, Svip, Swt1, Syce2, Syk, Sympk, Syncrip, Syne2, Syngr1, Synj1, Synj2,
Synj2bp, Synpo, Synpo2, Sys1, Syt15, Syt2, Syt7, Syt8, Sytl2, Sytl3, Syvn1, Tab2, Tacc1, Tacc2, Tacc3, Tacr3, Tacstd2, Tada3, Taf12, Taf15, Taf1d, Taf3, Taf4, Taf8, Tafa3,
Taldo1, Tanc1, Taok2, Tap1, Tapbp, Tapt1, Tars3, Tasor2, Tasp1, Tatdn2, Tax1bp1, Tbc1d1, Tbc1d10a, Tbc1d12, Tbc1d15, Tbc1d2, Tbc1d31, Tbc1d32, Tbc1d4, Tbc1d5, Tbc1d7, Tbc1d8b, Tbc1d9b, Tbcel, Tbl1xr1,
Tbl2, Tbl3, Tbx1, Tcaf1, Tcaf2, Tcaim, Tcap, Tcea2, Tcea3, Tcerg1l, Tcf4, Tcf7l2, Tchp, Tcirg1, Tcn2, Tcof1, Tcp11, Tcp11l2, Tcte2, Tctn1, Tdg, Tdp1, Tdp2, Tdrd1, Tdrd3,
Tdrp, Tead3, Tecpr1, Tecrl, Tef, Telo2, Tenm4, Tent4a, Tent4b, Tep1, Tesk1, Tet1, Tet3, Tex14, Tex2, Tex26, Tex264, Tex53, Tex54, Tfap2c, Tfap2e, Tfb2m, Tfdp1, Tfe3, Tfeb,
Tfg, Tfpi, Tfrc, Tgfb2, Tgfb3, Tgfbr1, Tgfbr3, Tgfbrap1, Tgif1, Tgif2, Tgm1, Tgs1, Tgtp1, Tgtp2, Tha1, Thap12, Thap2, Thap3, Thbs2, Thbs3, Them6, Thoc6, Thoc7, Thra, Thsd1,
Thsd4, Tial1, Tiam1, Tigd3, Timcc, Timd2, Timeless, Timm23, Timmdc1, Tipin, Tjp1, Tjp2, Tjp3, Tk1, Tkt, Tlcd1, Tlcd2, Tlcd3a, Tle5, Tle6, Tlk2, Tln1, Tm2d3, Tm6sf2, Tm7sf2,
Tm7sf3, Tmbim1, Tmbim6, Tmc6, Tmcc1, Tmcc2, Tmcc3, Tmco4, Tmed1, Tmed2, Tmeff2, Tmem109, Tmem114, Tmem115, Tmem116, Tmem117, Tmem120a, Tmem120b, Tmem121b, Tmem123, Tmem125, Tmem126b, Tmem129, Tmem131l, Tmem132a,
Tmem132c, Tmem135, Tmem144, Tmem150a, Tmem150b, Tmem160, Tmem161a, Tmem171, Tmem182, Tmem183a, Tmem184a, Tmem186, Tmem191, Tmem198b, Tmem203, Tmem209, Tmem213, Tmem214, Tmem216, Tmem217b, Tmem220, Tmem229b, Tmem243, Tmem248, Tmem25,
Tmem253, Tmem259, Tmem265, Tmem266, Tmem267, Tmem268, Tmem271rt, Tmem278, Tmem33, Tmem38a, Tmem39a, Tmem40, Tmem41b, Tmem42, Tmem50a, Tmem54, Tmem60, Tmem62, Tmem63a, Tmem63b, Tmem63c, Tmem65, Tmem68, Tmem79, Tmem87b,
Tmem89, Tmem8b, Tmem94, Tmem97, Tmem98, Tmie, Tmod1, Tmod3, Tmprss13, Tmtc1, Tmub1, Tmx1, Tnfaip1, Tnfaip2, Tnfaip8, Tnfaip8l3, Tnfrsf13c, Tnfrsf9, Tnfsf13, Tnik, Tnip1, Tnk1, Tnk2, Tnks2, Tnni3,
Tnni3k, Tnnt1, Tnnt2, Tnpo2, Tnpo3, Tnrc18, Tns1, Tns3, Tns4, Tnxb, Tob2, Toe1, Togaram2, Tomm40, Tomm7, Tomm70a, Tomt, Top1, Top2b, Tor1a, Tor1aip1, Tor1b, Tor2a, Tor4a, Tox3,
Tox4, Tpcn2, Tpd52, Tpgs2, Tpm1, Tpm3, Tpp2, Tppp3, Tpra1, Tprg1l, Tpsg1, Tpt1, Tpx2, Tra2b, Trabd, Trabd2b, Tradd, Traf2, Traf3, Traf5, Traj30, Traj48, Trak1, Trak2, Trappc10,
Trappc14, Trappc2, Trappc2b, Trappc3, Trappc6a, Trappc8, Trappc9, Trdmt1, Trex2, Trib2, Trim2, Trim26, Trim28, Trim3, Trim37, Trim41, Trim46, Trim47, Trim54, Trim55, Trim6, Trim7, Trim71, Trim72, Trim8,
Triobp, Trip4, Trmt10a, Trmt112, Trmt1l, Trmt2a, Trmt44, Trmt5, Trmt61a, Trmu, Trp53, Trp53bp1, Trp53i11, Trp53inp1, Trp53inp2, Trpc3, Trpc4ap, Trpm4, Trpm7, Trpm8, Trpv1, Tsc22d1, Tsc22d2, Tsc22d4, Tsen54,
Tshz2, Tsn, Tspan14, Tspan17, Tspan5, Tspan9, Tspear, Tsr2, Tsr3, Tssk6, Tst, Tstd1, Ttc12, Ttc14, Ttc21a, Ttc22, Ttc23, Ttc29, Ttc32, Ttc33, Ttc39a, Ttc39b, Ttc41, Ttc7, Ttc7b,
Ttc9c, Ttf1, Ttk, Ttll1, Ttll10, Ttll12, Ttll4, Ttpal, Ttyh1, Tuba1c, Tuba4a, Tuba8, Tubb1, Tubb2a, Tubb4b, Tubb5, Tubb6, Tubd1, Tuft1, Tulp1, Tulp2, Tulp3, Tulp4, Tusc3, Tvp23b,
Twf2, Twnk, Txn2, Txndc15, Txndc17, Txnip, Txnrd1, Txnrd2, U2af1l4, U2surp, Uap1, Uap1l1, Uba1, Uba2, Uba3, Uba5, Uba52, Uba6, Uba7, Ubac2, Ubald1, Ubald2, Ubash3a, Ubash3b, Ubc,
Ube2g1, Ube2g2, Ube2i, Ube2k, Ube2m, Ube2n, Ube2o, Ube2r2, Ube2s, Ube3d, Ubl3, Ubl4a, Ubl5, Ublcp1, Ubp1, Ubqln1, Ubqln4, Ubr2, Ubr4, Ubtd1, Ubxn1, Ubxn10, Ubxn11, Uchl1, Uchl3,
Uchl5, Uck1, Uck2, Uckl1, Ucp2, Ucp3, Uevld, Ufc1, Ufd1, Ufsp1, Uggt1, Ulk1, Ulk2, Ulk3, Ulk4, Umps, Unc13d, Unc45b, Unc50, Unc5cl, Ung, Unk, Unkl, Upf2, Upf3a,
Upk2, Upp1, Upp2, Uqcrc2, Uqcrh, Urah, Usb1, Use1, Usf2, Usp1, Usp12, Usp13, Usp14, Usp19, Usp2, Usp21, Usp27x, Usp3, Usp32, Usp34, Usp35, Usp4, Usp43, Usp46, Usp49,
Usp5, Usp53, Usp9x, Uspl1, Utp15, Utp18, Utp3, Uxs1, Vamp3, Vamp4, Vamp8, Vangl2, Vapa, Vars1, Vasp, Vav2, Vav3, Vdac1, Vegfb, Vgll1, Vgll4, Vhl, Vil1, Vill, Vim,
Vipr1, Vldlr, Vma21, Vmp1, Vps13d, Vps25, Vps26b, Vps33a, Vps35, Vps35l, Vps37a, Vps39, Vps41, Vps4a, Vps51, Vps53, Vrk2, Vsig10, Vsig10l, Vstm5, Vti1b, Vwa7, Vwa8, Vwc2, Wac,
Washc1, Washc2, Washc5, Wasl, Wbp11, Wbp1l, Wdfy1, Wdr1, Wdr18, Wdr26, Wdr37, Wdr4, Wdr46, Wdr5, Wdr73, Wdr76, Wdr77, Wdr81, Wdr91, Wee1, Wfdc1, Wfdc5, Whrn, Wipi2, Wiz,
Wnk4, Wnt5a, Wnt5b, Wnt6, Wnt7b, Wrap53, Wrap73, Wsb2, Wtap, Wwc2, Xkr8, Xpnpep1, Xpo1, Xpo6, Xpr1, Xrcc2, Xrcc6, Xtbd1, Xxylt1, Xylt2, Yap1, Yars2, Ybx3, Yif1a, Yif1b,
Yipf2, Yipf3, Yipf6, Yjefn3, Yju2b, Ykt6, Yme1l1, Ypel2, Ythdc1, Ythdf2, Ywhab, Ywhae, Zap70, Zbbx, Zbed4, Zbtb14, Zbtb17, Zbtb20, Zbtb24, Zbtb26, Zbtb35, Zbtb38, Zbtb39, Zbtb4, Zbtb40,
Zbtb41, Zbtb42, Zbtb44, Zbtb45, Zbtb48, Zbtb5, Zbtb6, Zbtb7a, Zbtb7b, Zbtb9, Zc3h12a, Zc3h14, Zc3h15, Zc3h7a, Zcchc17, Zcchc3, Zcchc7, Zdhhc1, Zdhhc21, Zdhhc3, Zdhhc5, Zeb2, Zer1, Zfand2a, Zfand2b,
Zfand3, Zfand5, Zfand6, Zfat, Zfc3h1, Zfhx2, Zfp101, Zfp119a, Zfp119b, Zfp142, Zfp148, Zfp184, Zfp207, Zfp219, Zfp236, Zfp26, Zfp263, Zfp266, Zfp273, Zfp28, Zfp280b, Zfp322a, Zfp324, Zfp335, Zfp341,
Zfp36, Zfp362, Zfp36l2, Zfp37, Zfp385c, Zfp410, Zfp414, Zfp444, Zfp446, Zfp451, Zfp458, Zfp462, Zfp51, Zfp512b, Zfp516, Zfp526, Zfp532, Zfp553, Zfp558, Zfp563, Zfp57, Zfp574, Zfp597, Zfp598, Zfp60,
Zfp606, Zfp608, Zfp609, Zfp619, Zfp62, Zfp629, Zfp637, Zfp639, Zfp644, Zfp655, Zfp664, Zfp667, Zfp672, Zfp677, Zfp691, Zfp7, Zfp703, Zfp707, Zfp715, Zfp740, Zfp750, Zfp768, Zfp771, Zfp787, Zfp788,
Zfp791, Zfp809, Zfp820, Zfp825, Zfp827, Zfp84, Zfp85, Zfp871, Zfp879, Zfp882, Zfp90, Zfp94, Zfp942, Zfp945, Zfp947, Zfp953, Zfp958, Zfp959, Zfp963, Zfpl1, Zfpm1, Zfyve16, Zfyve19, Zhx1, Zhx2,
Zhx3, Zmat3, Zmat5, Zmiz1, Zmym1, Zmym5, Zmym6, Zmynd15, Zmynd8, Zng1, Znhit1, Znrf1, Zranb3, Zrsr2-ps1, Zscan12, Zscan2, Zscan21, Zscan26, Zswim1, Zswim4, Zw10, Zzef1, Zzz3
